Organism: Mus musculus
Source: MSigDB 2026.2.Mm, GO biological process

Members (1103):
Arfgap3, Slc38a5, Nnat, Cartpt, Ptgs2, Slc6a4, Calm1, Smad2, Kdm5b, Cd200, Tnfrsf1b, Glrx, Nkx6-1, Septin4, Rbp4, Chga, Rasl10b, Atp1a4, Milr1, Tspan18, Fam3b, Syk, Foxa2, Casr, Wwp2,
Il12b, Sptbn2, C2cd2l, Braf, Hdac1, Nr0b2, Mef2c, Ccl5, Camp, Ptger3, P2rx2, Htr1d, Crhr1, Tgfb3, Oprl1, Nrxn3, Sv2c, Ighe, Chrna6, Vps18, Bcr, Hmgcr, Pck2, Stx1b, Slc16a2,
Fxyd3, Pla2g3, Stx2, Vps4a, Ptprn2, Slc38a2, Dnm1l, Pomc, Syt15, Trpm4, Edn1, Nrg1, Il4ra, Tmem167, Chd7, Otof, Tspan4, Steap3, Ins1, Kcnn4, Fgf10, Tgs1, Cd84, Sox4, Slc30a2,
Nf1, Sox11, Cbln4, Wnt7a, Slc30a1, Bmp2, Trpv6, Clnk, Trim72, Htr2c, Aqp1, Smpd3, Rhbdf2, Kcnb1, Syt6, Cnr1, Zp3, Gpld1, Map4k4, Adcy5, Exoc8, Pim1, Lin7a, Sec24a, Oxct1,
Ggcx, Il12a, Eipr1, Camk2a, Ecrg4, Nr1d1, S100a10, Sdf4, Gata3, Sirt1, Bad, Ptger4, Golph3l, Tnfaip2, Atp1a2, Slc9b2, Slc18a2, Osm, Stxbp4, Mif, P3h1, Lep, Slc2a2, Rufy4, Wnk4,
Tgfb1, Ccn2, Tyro3, Mpc2, Dynll1, Doc2b, Crlf1, Lamp1, Tmem132a, Selenom, Npvf, Sel1l, Kcne5, Rab40b, Cklf, Avp, Gata1, Agtr1a, Hc, Mctp1, Adig, Pram1, Sdhd, Slc40a1, Prkcq,
Rab25, Dpysl2, Trpv4, Trpv1, Hcrt, Eny2, Ahi1, Rab11fip1, Cxcl12, Stxbp1, Hnf1a, Fkbp1b, Htr2a, Gcgr, Cacnb4, Epcip, Cspg5, Wls, Rab11fip3, Stxbp2, Fgb, Ly6e, Atp2b3, Nedd4l, Nucb2,
Kcnc4, Sphk1, Fes, Birc5, Gpx5, B3glct, Btk, Map2k6, Clasp2, Pikfyve, Porcn, Snf8, Kalrn, Nrxn2, Rab9, Tfap2b, Abcc2, Sri, Adcy8, Slc18a1, Cyp27b1, Serp1, Ptprn, Agrn, Pim3,
Mical1, Arf6, Cry1, Fgf12, Prkcb, Nlgn2, Idua, Nagpa, Tnf, Bdnf, Nadk, Inhbb, Scn11a, Hap1, Cadps, Rab11fip2, Sv2b, Itgb2, Abcc1, Kcnh2, Slc30a4, Fgg, Atp1b3, Hps6, Npy,
Cga, Scamp2, Hmox1, Doc2a, Fcer1a, Abca1, Tbc1d1, Siglech, Grin2b, Tunar, Stx1a, Tacr2, Mup11, Acvr2b, Uts2, Rfx6, Rap1b, Blk, Snap29, Unc13b, Slc29a4, Cbarp, Ccn3, Prkg1, Syt9,
Sycn, Myh9, Lgi3, Atp1a1, Lmf1, Rab11fip5, Htr1b, Ptpn23, Sirt4, Hcfc1, Rab3d, Ednrb, Gpr68, Npff, Drd4, Washc3, Clock, Ppard, Maob, Nr4a3, Fmr1, Isl1, Nr1h2, Nppa, Exoc5,
Steap2, Gusb, Atp2a2, Prkn, Kcnt2, Akap5, Gip, Lgals3, Vamp8, Nmu, Slc30a8, Ndufaf2, Chrm5, Efna5, Wipf3, Slc22a18, Jak2, Rap1gds1, Tango6, Nedd4, Myo19, Rhbdd3, Trh, Ppfia3, Gpr151,
Gab2, Nkg7, Slc9a1, Rhbdf1, Cacna1a, Caps2, Fxyd5, Nfkbiz, Slc35g1, Ceacam1, Ifnb1, Tac1, Pcsk1, Rims2, Arfgef2, Trarg1, Kcnk9, Slc44a4, Foxo1, Edn3, Rab44, Epb41l1, Rasef, Fga, Serpine2,
Sirt3, Kcnk18, Ier3ip1, Rcn3, Gja5, Slc18a3, Pianp, Rab10, Pnoc, Lrrk2, Mcu, Nlgn1, Comt, Slco1b2, C1qtnf5, Cdk5, Rtn4, Slc47a2, Gja1, Tacr1, Cpt1a, Abcc4, Calm3, Prss12, Slc8a1,
Abcc8, Ptges, Pnkd, Oxt, Wdr41, Zfp384, Ccl3, Gcg, Cpe, Tardbp, Ric1, Cplx4, Kcnq2, Slc16a10, Creb1, Snord35a, Tnfrsf11a, Cplane2, Nr4a1, Sco1, Abcg2, Nisch, Abca3, Myom1, Ltbp4,
Oscp1, Snap25, Tspo, Kcnk16, Pofut3, Spp1, Selenot, P2ry2, Rabgef1, Exoc3l2, Trpm5, F2rl1, Snord33, Acvr2a, Vps41, Kcnj6, Foxl2, Coro1a, Exoc7, Agt, Myo6, Scrn1, Kcne3, Syngr1, Prkd1,
Ins2, Trpa1, Lypd11, Tmf1, P2ry1, Pclo, Gnptab, Dph3, Sytl1, Chrnb2, Epha5, Vps4b, Apba1, Ren1, Atp9a, Pfkm, Sar1b, Cacna1b, Cckar, Grm7, Ifng, Casp1, Syt13, Ensa, Pde1c,
Pdzd11, Lif, Syt2, Abcc5, Myo5a, Crhbp, Abat, Igf1, Pde3b, Ang4, Fto, Gsdmd, Cyp19a1, Rph3a, Pla2g6, Gal, Myh10, Atg7, Hrh3, Myo1f, Rimbp2, Mir200a, Tmem181a, Chrna7, Bmp6,
Stam, Trim9, Sirt6, Lrp1, Gnao1, Srrm3, Rasgrp1, Pfn2, Syt7, Fxyd1, Htr6, Napb, Il1rapl1, Drd3, Atp5pf, Kcne2, Vip, Mc5r, Atp2b1, Kcnj11, Adora2a, Smcr8, Cyb5r4, Rfx3, Washc1,
Cd160, Syp, M6pr, Htr1a, Xpr1, Stxbp5l, Cacna1h, Bmal1, Chrna4, Rab3gap1, Exoc4, Atp4a, Furin, Cacna1i, Cacng4, Pink1, Glp1r, Rab21, Exoc1, Slc17a3, Rab15, Exoc6, Vdr, Cacna1g, Sytl2,
Cdk5r2, Dgki, Ppp3cb, Pkd1, Heph, G6pc2, C9orf72, Pcsk6, Grp, Apoe, Cops5, Itgam, P2ry4, Adipoq, Notch1, Gnat1, Kcnk2, Gprc6a, Cplx3, Capn10, Sucnr1, Ap1b1, Arf1, Tcp11, Nrxn1,
Syt4, Fxyd2, Snap23, Erp29, Rab1a, Frmd4a, Gper1, Sphk2, Rab26, Tm7sf3, Lepr, Mup3, Aimp1, Fshb, Bloc1s3, Mlxipl, Mafa, Ica1, Irs2, Ralbp1, Slc24a4, F2r, Rab3c, Cav1, Retn,
Vamp3, Bsg, Adora2b, Mup5, Calm2, Tsg101, Nr1h3, Slc8a3, Adra2c, Il11, Atp12a, Prf1, Raf1, Tmem258, Rab3b, Ap1g1, Inhba, Per2, Gnas, Sstr5, Pla2g4a, Sct, Slc4a4, Prkcg, Adra2a,
Atp13a2, Ccr1, Tmem163, Mctp2, Pax8, Rab13, Cyp2j5, Kctd9, Anxa1, Cacna2d1, Xlr4b, Pou5f1, Rab34, Dio2, Lyst, Cd2ap, Syt8, Dvl1, Negr1, Ptpmt1, Gipc1, Syt5, Dgat1, Mrgprb1, Foxd1,
Spi1, Apln, Reln, Nos2, Ang2, Piwil4, Axl, Tiam1, Rims3, Orai1, Syt1, Crh, Irs1, Cry2, Mon1a, Slc6a9, Brsk1, Ildr2, Efr3a, Apbb1, Adam8, Tgm2, Pofut4, Prkce, Anxa3,
Ap1m2, Fzd4, Cacna1c, Scamp1, Tmed2, Srcin1, Tmem38b, Hadh, Apbb3, Syngr2, Gdpd2, Lin7b, Oxtr, Mmp13, Ppia, Rsad2, Prkaca, Ppp3ca, Igfbp3, Hcar2, Baiap3, Foxf1, Syngr3, Psap, Il1a,
Unc13a, Hgs, Washc5, Svbp, Fxyd4, Kcne1, Rac2, Fxyd6, Nlrp5, Glud1, Snord34, Stx3, Prrt2, Slc27a1, Edn2, Uggt1, Grm2, Anxa2, Kcnh1, Rab5a, Hif1a, Pask, Ttn, Atp1b1, Fgr,
Stxbp3, Pcp4, Trem2, Cacna1d, Neurod1, Synj1, Cd300a, Tacr3, Rptor, Filip1l, Sacm1l, Rab3a, Lrrc8a, Nkx3-1, Pick1, Bglap, Nckap1l, Asic1, Sdc1, Pfkfb1, Chmp2a, Hamp2, Tspan9, Cck, P2rx7,
Adam17, Sytl5, Mia3, Dab2, Ppp1r9a, Kcne4, Slc25a12, Adora3, Ntrk2, Ucn, Pld2, Sv2a, Rab2b, Cplx1, Nlrp3, Htt, Nell2, Aacs, Vps35, Nmur1, Mrgprb2, Kcnip1, Runx1, Sdc4, Cckbr,
Nos1, Rab12, Trappc11, Slc22a2, Ucn2, Ywhaz, Ywhae, Trpm2, Tgfb2, Gata2, Stxbp5, Clcf1, Abcg3, Gck, Tmem79, Mia2, Lin7c, Prepl, Rgcc, Tlr4, Gm28040, Rab27b, Nlrp6, Gnaq, Tcf7l2,
Slc1a5, Septin1, Git2, Abcb1b, Hnf4a, Xlr4a, Myo18a, Fbxl20, Adam9, Hfe, Stx11, Abr, Pmch, Clstn3, Gnai1, Grik5, Sdcbp, Rgs9, Rala, Pard6a, Mc4r, Arl8b, C1qtnf3, Egfr, Myo1g,
Fcer1g, Rph3al, Il6, Ghrl, Syt10, Fabp1, C1qtnf1, Kcnip2, P2ry12, Scg5, Crhr2, Ghsr, Zbed6, Smad4, Kpna4, Rab40c, Vamp1, Arhgef7, Clasp1, Best1, Pfkl, Tph1, Exoc3, Pla2g10, Rab11b,
Gpr15lg, Mttp, Atp1a3, Syt3, Nek7, Mup2, Kit, Ap2b1, Vegfc, Slc25a22, Syngr4, Osbpl2, Apold1, Drd2, Sncg, Pak1, Neo1, Il13, Plcd1, Ano6, Glul, Prickle1, Syn1, Eqtn, Abcb1a,
Il4, Rab8a, Mir130a, Klf7, Mup4, Psmd9, Cela2a, Kcna5, Agtr2, Ep300, Rab27a, Exoc2, Nr3c1, Oprk1, Sybu, Aldoa, Mertk, Rab31, Gpr158, Chrna3, Itsn1, Slc8a2, Nmb, Prkca, Unc13c,
Snap47, Kcna2, Rapgef4, Stx17, Snord32a, Grxcr1, Tnfrsf1a, Ppt1, Sytl4, Xbp1, Eng, Kcnc3, Hmga2, Fgf23, Snx4, Homer2, Ntsr1, Ffar2, Septin5, Gpr27, Niban2, Pi4k2a, Kcnj8, Npy5r, Mapk9,
Cyp51, Pdx1, Hamp, Hmgn3, Pdpk1, Krt20, Madd, Dlg1, Ms4a2, Syt17, Anxa5, Grk2, Rest, Rab7, Midn, Mfn2, P2rx1, Sytl3, Olfm2, Ptafr, Ccl8, Surf4, Erc1, Ffar3, Galr1,
Fgfr1, Park7, Fam3d, Cntf, Rab33b, Bcl2l1, Pparg, Git1, Grm8, Ankrd1, Sncaip, Rac1, Il1rn, Slc38a3, Tmed10, Zfp469, Creb3l1, Adcyap1, Snapin, Ppfia2, Uqcc2, Vamp9, Slc36a2, Cavin1, Myrip,
Itgb2l, Arfip1, Ang5, Fam3a, Acvr1c, Mfsd8, Slc8b1, Cbl, Pafah1b1, Exoc3l4, Abcb11, Tango2, Napa, Il10, Hyal3, Abcg1, Tvp23b, Vamp2, Exoc3l, Rap1a, Cplx2, Or51e2, Grm5, Slc16a1, Adora1,
Ucp2, Gabbr1, Tbx3, Dnajc1, Rbm4, Cpb2, Mir410, Acsl4, Arhgap17, Mrgpre, Scamp4, Exoc6b, Tlr2, Vps13a, Kcnk1, Ap1s1, Myo5b, Myb, Nsf, Ncoa6, Comp, Syn2, Idh2, Unc13d, Slc47a1,
Gdf9, Kif5b, Dtnbp1, Vsnl1, Tpcn2, Pde8b, Mtnr1b, Gpr39, Bloc1s6, Kcnq3, Snap91, Syt11, Oprm1, Doc2g, Ppid, Il1b, Fbxo45, Osbp, Atp1b2, Abca12, Pdcd6ip, Ptgs1, Brsk2, C1qtnf12, Il13ra2,
Rab11a, Sergef, Cd38, Becn1, Exph5, Pex5l, Ang, Fgfr4, Gipr, Rims4, Fgf7, Tnfsf11, Ghrh, Tmem167b, Kcnq1, Gnai2, Micu3, Slc12a2, Scamp3, Gpr119, Ncs1, Syt12, Hmga1, A1cf, Lrp5,
Ighm, Cask, Scamp5, Bglap2, Cd177, Slc4a8, Atp4b, Ffar4, Sidt2, Ghrhr, Ildr1, Fxyd7, Pde4c, Ptpn11, Oga, Camk2n1, Cadps2, Ccdc186, Myt1, Ube2q1, Rims1, Lyn, Rab37, Ptger2, Htr7,
Stx4a, Hps1, Snx19, Lgals9, Slc30a10, Fcgr4, Fcgr3, Syn3, Plek, Ccr1l1, Kmo, Ucn3, Mup1, Ang6, Stx19, Mtnr1a, Ccr2, Erc2, Fshr, Nkd2, Gnaz, Ngf, Pfkfb2, Alox5, Arrb1,
Hnf1b, Tfr2, Kiss1r, Jagn1, Rab8b, Nr1h4, Inha, Ffar1, Npy1r, Snca, Mrgprx2, Kcnd3, Golph3, Cbln1, Tspoap1, Entpd1, Il10ra, Cdk16, Tcirg1, Vgf, Avpr1b, D6Wsu163e, Tprg1l, Lypd10, Srebf1,
Avpr1a, Adtrp, Cacna1e

Gene list: GOBP_EXPORT_FROM_CELL
export from cell
Exact source: GO:0140352
